Organism: Mus musculus
Source: Alliance of Genome Resources disease annotations
Evidence codes: IEA electronic annotation

Associated genes (1):
- Krt14 (keratin 14): marker via orthology, IEA based on Krt14 (Rno)

Disease: esophagus small cell carcinoma
Identifier: DOID:7134
Synonyms: oat cell carcinoma of esophagus; Oat cell carcinoma of oesophagus; oesophagus small cell carcinoma
Parent terms: is a small cell carcinoma; is a esophageal carcinoma
